Organism: Xenopus tropicalis
Source: Gene Ontology annotations
Aspect: biological process
Evidence codes: IBA biological aspect of ancestor; IEA electronic annotation

Genes annotated directly (3):
- tsen2 (tRNA splicing endonuclease subunit 2): involved in, IBA
- tsen34 (tRNA splicing endonuclease subunit 34): acts upstream of or within, IEA | involved in, IBA
- tsen54 (tRNA splicing endonuclease subunit 54): involved in, IBA

GO term: tRNA-type intron splice site recognition and cleavage
RNA processing that begins when the tertiary structure of a tRNA type intron is recognized, and ends when the endonucleolytic cleavage of the RNA at both the 5' and 3' splice sites occurs.
Identifier: GO:0000379
Parent terms: is a RNA processing; part of tRNA splicing, via endonucleolytic cleavage and ligation
